# atrioventricular node

Organism: Mus musculus
Source: Alliance of Genome Resources curated wild-type expression
Aspect: anatomical structure

Genes expressed here (9):
- Meis2 (Meis homeobox 2): (TS28, immunohistochemistry) PMID:39691060
- Igfbp5 (insulin-like growth factor binding protein 5): (TS28, immunohistochemistry) PMID:31284824
- Ank1 (ankyrin 1, erythroid): (TS28, RNA in situ) PMID:20142475; (TS27, RNA in situ) PMID:20142475
- Sp4 (trans-acting transcription factor 4): (TS28, immunohistochemistry) PMID:11007485
- Ntm (neurotrimin): (TS27, RNA in situ) PMID:31284824
- Meis1 (Meis homeobox 1): (TS28, immunohistochemistry) PMID:39691060; (TS28, knock-in reporter) PMID:39691060
- Cpne5 (copine V): (TS28, immunohistochemistry) PMID:31284824
- Hcn4 (hyperpolarization-activated, cyclic nucleotide-gated K+ 4): (TS28, immunohistochemistry) PMID:39691060; (TS28, immunohistochemistry) PMID:30765799; 1 more
- Gjd3 (gap junction protein, delta 3): (TS28, knock-in reporter) PMID:30765799; (TS28, immunohistochemistry) PMID:30765799

Identifier: EMAPA:35153
Parent terms: part of impulse conducting system
